# organophosphate catabolic process

Organism: Homo sapiens
Source: Gene Ontology annotations
Aspect: biological process
Evidence codes: IDA direct assay

The chemical reactions and pathways resulting in the breakdown of organophosphates, any phosphate-containing organic compound.

Genes annotated directly (1):
- PON1 (paraoxonase 1): involved in, IDA PMID:7638166

Further genes annotated to more specific terms (181):
PLCG1, PLA2G5, NUDT10, ENO4, NUDT8, GDA, NUDT4B, PLD1, PDE8B, ENO2, ABHD16B, PLA2G4D, DNPH1, PLA2G4E, ABHD12B, GAPDH, HPRT1, HKDC1, GNAT1, PGAM2, OGG1, NNMT, NT5C3A, PLB1, SMPD4,
TYMP, NUDT5, VNN1, PFKFB1, UNG, CDA, PDXP, UPB1, FHIT, HINT1, PFKL, NT5C1A, PLA2G4F, HDDC2, ENTPD8, PFKFB4, PGM1, PLD2, HK2, NT5DC4, UCP2, ENTPD6, PRDX6, DERA, ABHD6,
PLA2G4B, HK3, ADPGK, NME1, PDE4D, PDE4C, MLYCD, NEIL2, ENPP6, UPP1, APOA2, PLA2G4C, PGK2, ENPP2, SYNJ1, PLPP6, PLA2G15, PFKFB3, ENTPD3, PARP14, MMUT, NT5C, PNPLA6, NUDT19, ALDOC,
ACOT7, ENTPD7, ALDOA, PLA2G6, VCP, SUCLG1, PGAM4, PFKFB2, NT5M, PSAP, DPYD, PNPLA7, GPD1, UPP2, PLCB1, GDE1, TDG, NT5E, CNP, NT5C2, NUDT16, PDE5A, SMUG1, NUDT17, DCTPP1,
ABHD16A, ABHD12, PGK1, NUDT3, LDHA, INPP5F, PDE8A, PLA2G10, ENTPD1, ENTPD2, DPYS, NUDT15, NUDT18, PGAM1, HK1, SUCLA2, PDE4B, PNLIPRP2, PLA2G7, PFKP, ASAH1, ENO3, SUCLG2, SMPD1, NUDT4,
NTHL1, ENO1, PAFAH1B3, ITPA, NUDT12, SARM1, PAFAH1B2, SMPD3, FITM2, AMPD3, SAMHD1, LIPG, NUDT7, FOXK2, Q6ZN92, PDE9A, BPGM, LIPC, PFKM, SMPD2, DUT, ALDOB, PNPLA8, ANGPTL3, ADA,
PAFAH1B1, PDE1A, PDE4A, ACAT1, GPCPD1, GDPD1, PDE7A, SMPDL3B, PDE7B, GDPD3, PDE10A, PLA2G4A, NT5C1B, MBD4, PKLR, XDH, NTSR1, GCK, GPD1L, ENTPD5, GAPDHS, NEIL1, NUDT11, PNP, PDE2A,
PLCG2, PKM, GPI, ENTPD4, TPI1, FOXK1

Identifier: GO:0046434
Synonyms: organophosphate breakdown; organophosphate catabolism; organophosphate degradation
Parent terms: is a catabolic process; is a organophosphate metabolic process
Child terms with annotated genes: phospholipid catabolic process (50); pyridoxal 5'-phosphate catabolic process (1); glycerol-3-phosphate catabolic process (2); deoxyribose phosphate catabolic process (34); inositol phosphate catabolic process (6); nucleoside phosphate catabolic process (126)
